GO term: CAAX-box protein maturation
Species: Saccharomyces cerevisiae S288C
Database: Gene Ontology annotations
Description: A series of specific posttranslational modifications to the CAAX box region of CAAX box proteins. CAAX box proteins are eukaryotic proteins that contain a CAAX motif where the C is a cysteine, the two A residues are aliphatic amino acids and the X can be one of several amino acids. The CAAX-box proteins undergo three sequential, enzymatic, post-translational modifications essential to their targeting: First, the proteins are prenylated by one of two prenyltransferases called farnesyltransferase and geranylgeranyltransferase-I. Prenylation results in the covalent attachment of either farnesyl or geranylgeranyl isoprenoid groups to the cysteine in the CAAX box motif. Prenylation is followed by proteolytic removal of the last three amino acids of the protein (AAX). Finally, the newly exposed carboxylate group of the isoprenylcysteine is methylated by an ER-associated prenyl-dependent carboxylmethyltransferase.
Identifier: GO:0080120
Parent terms: is a protein maturation
Child terms with annotated genes: CAAX-box protein processing (2)
Aspect: biological process
Evidence codes: IEA electronic annotation

Genes annotated directly (1):
- RCE1 (CAAX prenyl protease): involved in, IEA

Further genes annotated to more specific terms (1):
- STE24 (zinc metalloprotease)
